# Limb-girdle muscular dystrophy type 2A

Organism: Homo sapiens
Source: DisGeNET, all sources
Class: Disease or Syndrome

Score 0.3 or more (1):
CAPN3

Score below 0.1, mostly text-mined (17):
BRAF, DYSF, COG3, FRZB, TTN, ANO5, ACTB, CAPN5, CTNNB1, DNAH8, FKTN, FLNC, GH1, PLEC, SGCD, POMT1, FKRP

UMLS: C1869123
